Organism: Mus musculus
Source: Alliance of Genome Resources curated wild-type expression
Aspect: anatomical structure

Genes expressed here (3):
- Edar (ectodysplasin-A receptor): (TS25, RNA in situ) PMID:22898663; (TS26, RNA in situ) PMID:22898663
- Nkx3-1 (NK3 homeobox 1): (TS24, RNA in situ) PMID:22898663; (TS26, RNA in situ) PMID:23087175; 3 more
- Wnt10b (WNT family member 10B): (TS26, RNA in situ) PMID:22898663; (TS24, RNA in situ) PMID:22898663; 2 more

Further genes annotated to more specific terms (1):
Cdh1

Structure: anterior prostate bud
Identifier: EMAPA:36142
Parent terms: part of prostate bud
Child terms with annotated genes: epithelium of anterior prostate bud (3)
